Set: regulation of defense response to bacterium (GO:1900424)
Species: Drosophila melanogaster
Database: FlyEnrichr library GO Biological Process GeneRIF
Set type: genes linked to the term through PubMed papers that mention both

Genes (20):
192347, CecA1, Dlip3, Duox, Fur1, GILT1, GILT2, GILT3, imd, Myd88, nub, p38a, p38b, ras, Rel, senju, Tep4, Tis11, Tl, TrpA1
